Compound: Bivalirudin
Species: Homo sapiens
Database: DSigDB
Evidence: approved drug, PubChem bioassay activity

Targets (1):
- F2 (coagulation factor II, thrombin)
